# ZNF253 (zinc finger protein 253)

Organism: Homo sapiens
Source: ChEA3 tissue library, brain
Content: genes co-expressed with the factor in samples of this tissue

Co-expressed genes (300):
RO60 ANKRD10 SOX4 CSNK1A1 ZNF286A TMEM33 ARID2 SRSF6 MMS22L TLK1 MAPK1IP1L MRPL42 SRSF3 CTD-2583A14.1 RP1-223D17.1 LDHAL6CP C6orf62 SNRPGP10 AASS BAG4 SLC30A2 THOC2 ABC9-43961700F1.1 OCLN TCF23
ANP32E ZNF93 RDH16 PRPF40A EIF4E AEBP2 PPP1CB APELA ARF6 RFTN2 TMEM236 LDHB SRGAP2C LSM12 EPPIN SKIDA1 TOB1 PAN3 SLC22A25 PTEN TECRL SAR1A CASP2 CHP1 LCLAT1
NHSL1 KIR3DX1 ETNK1 MARCKS TMEM209 TCF12 IGDCC4 THUMPD1 GADL1 RP1-21O18.3 TCF4 TRA2A TMEM41B C18orf54 DCUN1D4 ZFP42 CNOT9 MORF4L1 INTS6 STRN3 SLX4IP MCOLN3 LY9 MTPAP ZNF660
SOX11 ZNF43 ITGB3BP SBNO1 OLA1P3 BEST3 RP11-153M7.3 USP3 KLHL28 SET SRSF10 SLC30A7 NANOG RP11-572P18.1 TMSB15A ACSM2B TBL1XR1 CHD7 CRB1 PDE6A HBP1 CBX5 DDX5 ZGRF1 ACSM2A
MDS2 PPP6R3 HTN1 DYNAP UBE2G1 SRP9 ZNF121 NUP43 CLLU1 PAFAH1B2 ZNF518B ARHGAP15 BARD1 BROX BRCA2 PTBP2 RRM1 NPAP1 TRAPPC2 RBMX TRMT61B PARP15 AP002962.1 SSBP2 SLC39A10
RPL7P22 XRCC5 NR6A1 SEC14L6 ASB4 EFCAB3 INTS2 HAT1 ZNF714 HELLS HMGB1 TRIM59 RP11-460G11.2 SRGAP2B C4BPB WNK3 MPPED2 WTAP THRAP3 ZNF737 CABP4 TIA1 HTN3 LINC02898 GDAP2
CDCA7 RP11-526A4.1 RP4-635E18.9 DPYSL2 MTF2 STXBP4 TOR1AIP2 DCLRE1C PHIP GNAI3 TEX35 EYS AC022182.2 SLC5A1 POGLUT1 RP11-551G24.2 G2E3 MOB1A ZNF835 GGT6 BRAFP1 ITGB8 CHP2 CDKAL1 NUDT19
ZNF490 SUCLG2P4 DCP2 HNRNPR NUSAP1 DDX52 SYNE2 TMEM182 FBXO48 RP11-203I2.2 ANKRD20A19P ADH4 DELEC1 AKR1B15 ZNF286B PAPOLA ZNF969P POTEC ZNF141 STMN1 CHD1 TGFBR1 ADNP RP11-268I9.1 RANBP17
AQR NUP107 BET1 ZNF644 HIBCH SLC35F1 FZD3 LBR OR2U1P SHISAL2A STIL DHX36 GGNBP1 SNCAIP EYA3 TSPAN6 OR7D2 CYSLTR2 MDM4 C1orf56 REDIC1 KAT6B IDH1 CKS2 ARL17B
HYAL4 ANAPC10 SINHCAF BIRC5 CCDC200 DAAM1 H2AZ1 PPIP5K2 GALR1 SUGT1 CEP57 PDCD4 CCNB2 PGGT1B ERV3-1 RIMKLB FAM76A RP11-286N22.8 ORC4 CCNC F2RL3 WEE1 RP1-76C18.1 RAP2C PAPOLG
ZNF566 SULT2A1 CENPK XRRA1 RBPJ SEMA3A FOXL2NB SPATA6L C9orf72 CLEC4C ZPBP2 SMAD9 UBA6 TMX1 CTD-2311M21.2 RP11-205A8.3 CKAP2 SALL3 LECT2 CAPZA1 DCUN1D1 CXADR PATE4 ADAM3A CTD-2554C21.2
PRDM9 OPRM1 RPL7 NIBAN3 GLYATL1 ASPM NFIA PARPBP ZNF284 BLM CDK1 CREB1 PIAS1 EIF2S3 REST CYSLTR1 CRLF3 EML4 SCAF11 RPL12P24 KCNE1 FANCM POLR2B ZNF562 RP11-124L9.1
